# regulation of conjugation with cellular fusion

Organism: Candida parapsilosis CDC317
Source: Gene Ontology annotations
Aspect: biological process
Evidence codes: IEA electronic annotation

Any process that modulates the rate or frequency of conjugation with cellular fusion.

Genes annotated directly (3):
- BEM1 (phosphatidylinositol-3-phosphate-binding protein): acts upstream of or within, IEA
- CDC24 (Rho family guanine nucleotide exchange factor): acts upstream of or within, IEA
- RAS1 (Ras family GTPase): acts upstream of or within, IEA

Further genes annotated to more specific terms (23):
ASC1, BMH1, CDC28, CDC42, CDC55, CPAR2_101380, CPAR2_102450, CPAR2_601900, CYR1, GCN5, GPA2, HOG1, KOG1, PPH21, RCK2, RIM15, SCH9, SHA3, SKN7, SRV2, STE11, TOR1, TPK2

Identifier: GO:0031137
Parent terms: is a regulation of reproductive process
Regulates: regulates conjugation with cellular fusion
Child terms with annotated genes: negative regulation of conjugation with cellular fusion (15); positive regulation of conjugation with cellular fusion (11)
